microtubule nucleation
Homo sapiens, Harmonizome dataset GO Biological Process Annotations 2023

The process in which tubulin alpha-beta heterodimers begin aggregation to form an oligomeric tubulin structure (a microtubule seed). Microtubule nucleation is the initiating step in the formation of a microtubule in the absence of any existing microtubules ('de novo' microtubule formation). (Gene Ontology, GO_0007020)

Link: http://amigo.geneontology.org/amigo/term/GO_0007020
Set type: biological process
Association: gene-biological process associations from curated gene annotations
Measurement: association by literature curation

Genes (24):
- AKAP9 (A-kinase anchoring protein 9)
- CCDC57 (coiled-coil domain containing 57)
- CLASP1 (cytoplasmic linker associated protein 1)
- CLASP2 (cytoplasmic linker associated protein 2)
- CPAP (centrosome assembly and centriole elongation protein)
- CSNK1D (casein kinase 1 delta)
- GOLGA2 (golgin A2)
- HAUS2 (HAUS augmin like complex subunit 2)
- NDE1 (nudE neurodevelopment protein 1)
- NDEL1 (nudE neurodevelopment protein 1 like 1)
- NEDD1 (NEDD1 gamma-tubulin ring complex targeting factor)
- RANBP9 (RAN binding protein 9)
- SLAIN1 (SLAIN family member 1)
- SLAIN2 (SLAIN family member 2)
- SSNA1 (SS nuclear autoantigen 1)
- TPPP (tubulin polymerization promoting protein)
- TPX2 (TPX2 microtubule nucleation factor)
- TUBG1 (tubulin gamma 1)
- TUBG2 (tubulin gamma 2)
- TUBGCP2 (tubulin gamma complex component 2)
- TUBGCP3 (tubulin gamma complex component 3)
- TUBGCP4 (tubulin gamma complex component 4)
- TUBGCP5 (tubulin gamma complex component 5)
- TUBGCP6 (tubulin gamma complex component 6)
